Organism: Mus musculus
Source: miEAA, GO Annotations indirect mature

microRNAs (11):
- mmu-miR-129-5p
- mmu-miR-149-5p
- mmu-miR-223-3p
- mmu-miR-301b-3p
- mmu-miR-3093-5p
- mmu-miR-340-5p
- mmu-miR-425-5p
- mmu-miR-669c-5p
- mmu-miR-669n
- mmu-miR-758-3p
- mmu-miR-9-5p

microRNA set: regulation of calcium ion import across plasma membrane (GO:1905664)
